Organism: Homo sapiens
Source: miEAA, GO Annotations indirect mature

microRNAs (57):
hsa-miR-103a-3p, hsa-miR-105-5p, hsa-miR-107, hsa-miR-1229-5p, hsa-miR-1237-3p, hsa-miR-1248, hsa-miR-1249-5p, hsa-miR-181a-2-3p, hsa-miR-181d-3p, hsa-miR-183-5p, hsa-miR-186-3p, hsa-miR-192-5p, hsa-miR-193b-3p, hsa-miR-194-3p, hsa-miR-197-5p, hsa-miR-2113, hsa-miR-215-5p, hsa-miR-26b-5p, hsa-miR-3132, hsa-miR-34a-5p, hsa-miR-3665, hsa-miR-3924, hsa-miR-4490, hsa-miR-4503, hsa-miR-4510,
hsa-miR-4639-3p, hsa-miR-4724-5p, hsa-miR-4736, hsa-miR-4752, hsa-miR-4774-5p, hsa-miR-4775, hsa-miR-4777-3p, hsa-miR-4779, hsa-miR-4799-5p, hsa-miR-497-3p, hsa-miR-5010-3p, hsa-miR-590-3p, hsa-miR-6127, hsa-miR-6129, hsa-miR-6130, hsa-miR-6133, hsa-miR-629-5p, hsa-miR-6512-3p, hsa-miR-6720-5p, hsa-miR-675-3p, hsa-miR-6777-3p, hsa-miR-6792-5p, hsa-miR-6797-5p, hsa-miR-6820-5p, hsa-miR-6833-5p,
hsa-miR-6839-3p, hsa-miR-6849-3p, hsa-miR-6868-3p, hsa-miR-6888-5p, hsa-miR-7-5p, hsa-miR-766-3p, hsa-miR-7853-5p

microRNA set: thymidine biosynthetic process (GO:0046105)
